# hypotrichosis 12

Organism: Homo sapiens
Source: GenCC gene-disease validity submissions

Genes (1):
- RPL21 (ribosomal protein L21): limited (autosomal dominant, Ambry Genetics); strong (autosomal dominant, Labcorp Genetics (formerly Invitae)) PMID:21412954; strong (autosomal dominant, G2P) PMID:21412954

Identifier: MONDO:0014384
